# positive regulation of protein import into nucleus (GO:0042307)

Organism: Rattus norvegicus
Source: miEAA, GO Annotations indirect mature

microRNAs (5):
- rno-miR-24-3p
- rno-miR-350
- rno-miR-29a-3p
- rno-miR-1-3p
- rno-miR-290
